Cell type: Compact avn cells, Heart
Species: Mus musculus
Database: singleCellBase
Papers: Using Gjd3-CreEGFP Mouse to examine atrioventricular node morphology and composition
Tissue: Heart

Markers, PMID 30765799 (2):
- Gjc1 (gap junction protein, gamma 1)
- Gjd3 (gap junction protein, delta 3)
